Gene set: GOBP_ODONTOBLAST_DIFFERENTIATION
Species: Homo sapiens
Database: MSigDB 2026.2.Hs, GO biological process
Description: odontoblast differentiation
Exact source: GO:0071895

Members (16):
MSX1, TGFB1, TUBB, IPO7, CTNNB1, LEF1, DLX3, MAP1B, NFE2L1, BMP4, RPTOR, SERPINE1, SMAD2, DSPP, CEBPB, BMP2
